Organism: Homo sapiens
Source: Gene Ontology annotations
Aspect: biological process
Evidence codes: IBA biological aspect of ancestor; IDA direct assay; IEA electronic annotation; IGI genetic interaction; IMP mutant phenotype; ISS sequence or structural similarity

Genes annotated directly (8):
- APOB (apolipoprotein B): involved in, IDA PMID:19114110
- CD36 (CD36 molecule (CD36 blood group)): involved in, IEA
- EHD1 (EH domain containing 1): involved in, ISS; IEA
- LPL (lipoprotein lipase): involved in, IMP PMID:12573449
- MIR144 (microRNA 144): involved in, IGI with ABCA1 (occurs in macrophage derived foam cell) PMID:24733347
- MSR1 (macrophage scavenger receptor 1): involved in, ISS; IBA; IEA
- SCARB1 (scavenger receptor class B member 1): involved in, IDA PMID:9211901
- SREBF2 (sterol regulatory element binding transcription factor 2): acts upstream of, IDA PMID:15358760 | involved in, IBA

GO term: positive regulation of cholesterol storage
Any process that increases the rate or extent of cholesterol storage. Cholesterol storage is the accumulation and maintenance in cells or tissues of cholesterol, cholest-5-en-3 beta-ol, the principal sterol of vertebrates and the precursor of many steroids, including bile acids and steroid hormones.
Identifier: GO:0010886
Parent terms: is a positive regulation of lipid storage; is a regulation of cholesterol storage
Regulates: positively regulates cholesterol storage
